Factor: FOXA2 (forkhead box A2)
Organism: Homo sapiens
Source: ChIP-Atlas target genes
Method: ChIP-seq peaks within 1 kb of the transcription start site, averaged over public experiments; at most 1,000 genes are listed

Genes ranked by mean peak score (1000):
TRIB1, ECT2, PCMTD1, TPRG1L, FCHO2, SLC45A4, RNF213, HIBADH, VILL, SAXO2, EFL1, KIF9, KLHL18, WDR48, SCN11A, EAPP, DNPEP, MYADM, MSH2, HACL1, BTD, EZH1, CAMLG, TNFAIP1, IFT20,
TBL1X, ZNF282, MCM7, AP4M1, ELOF1, PRRT1B, LFNG, RHOH, LIN52, ALDH6A1, ETV5, DUSP11, RPH3AL, ANKRD1, JADE2, TSPAN4, SZRD1, LSR, DUSP6, PAX6, PRKRIP1, YIPF4, KRT18, EFCAB11, TDP1,
MACROD1, SIRT4, FBXL18, AKAP1, ST18, PELI2, CDC25C, FAM53C, GRAMD1A, CPOX, HBP1, NKAP, DHRS3, FRAT1, EXPH5, PLEKHM3, LGALS8, LNPEP, RNF26, YTHDC1, ITGB5, NR0B2, CBFA2T2, CITED2, CBLL1,
PSMD7, UBALD2, PNPLA7, MAML3, SOX12, SPART, PIH1D1, ATF6, PI4K2A, NBR1, BFSP1, PIK3CA, HNRNPF, SMC1B, RIBC2, TFAP4, PAIP2B, CXCL8, BLTP3B, PERCC1, RIF1, NEK7, XPO7, MAST4, EPS15,
XRN1, FRAT2, GHRL, HERPUD1, MTMR14, ANP32E, CREBL2, BTG1, ZSWIM4, ZFP62, TBX3, SPDYE10, PHF3, DHX40, NEBL, TGFBR2, TIMM13, PRKG2, SRPK1, CD109, NR2F1, ZNF182, SPACA5, HELZ, SMIM31,
SPDEF, TLE4, TGIF1, ZNF408, ARHGAP1, PTPRH, TFF3, EFNA1, HID1, ZWILCH, RPL4, DST, DUSP10, RICTOR, FAM13A, SEC14L5, BCAR3, ZNF250, LRMDA, SGK3, GRB7, PPT2, NR1D1, TMEM167B, FMN1,
FOCAD, SPDYE14, TRMT61A, CDK12, FGD4, EPC2, CHIC2, FAM53B, PTCH1, SRARP, ENOX2, JAK1, LRP10, SEPTIN9, NOP14, GRK4, AKT1S1, GATA6, CDCA7L, TBC1D17, GSTO1, DKK1, C1QTNF9, ABCA5, HEXIM1,
SRI, ZBTB2, INTS1, MBNL2, CTSL, ATP6V0E1, TMEM123, CTSF, ATOSA, RBFOX2, DYNLRB2, NEDD4L, ARRDC2, EIF2AK1, EXOSC2, MKX, PRRT1, TXNIP, CEP135, TBC1D1, MDM2, KLF5, DNMBP, FIGN, EXO1,
CALD1, RCAN3, ARID5B, MAZ, SSTR5, ABHD4, ARIH1, PPP1R15A, PPP2R5E, G2E3, ELAPOR2, FDX2, PCNP, SH3BP4, PHLDB2, SLC35H1, XAB2, JHY, HAVCR1, MGST2, GDF15, ISX, TGFB2, DUSP22, LGR5,
PCNT, CAPN13, PDE4D, PRR3, GNL1, SLC16A3, C21orf58, C11orf24, NEDD4, UBALD1, SELENOP, TRIQK, DENND2B, PPDPF, MANBA, UBL7, RNF212B, SERINC3, TBX18, MAP3K13, NAALADL2, LLGL2, HMGB2, RASSF6, FEZF1,
ZFP36L2, MARCHF8, PRR15L, GBP3, BTBD8, CYTH1, KIZ, SMIM15, INTS5, HYKK, NINJ1, HAPLN3, NR2F2, CNOT6, RAPGEF3, TMCO4, SORT1, HNMT, GLYATL1, GTF3C2, TCP11L2, FOXQ1, SULT2B1, TMEM154, EPS8L2,
BCAS3, HMCN1, UHRF2, ZNF585A, TP53INP2, FDFT1, SEMA4G, CPEB3, OSR2, MARCHF5, SPAST, NDUFAF6, CCNE2, EMC8, COX4I1, WRN, PURG, COMMD3-BMI1, COMMD3, STK35, ANK3, FOXD3, AHCY, VEZF1, H4C3,
MARCHF6, USP54, RBM47, ELF2, DEK, ETV4, AHCYL2, KIAA0319L, H2BC11, H2AC11, ZNF3, BATF, MCM6, DTD2, RETREG2, CNPPD1, OTUD1, SMPD3, LCORL, TAF10, ERRFI1, DHTKD1, TLE3, NEDD1, TTC3,
UEVLD, SLC12A6, DENND2C, GOLT1A, RFFL, KLF7, INKA2, CUL4B, OSBPL6, YAE1, F2, ZDHHC2, C1QTNF6, AASDH, PLPPR1, RASGRP3, PJA2, SBDS, VNN3P, SNRPE, ARRB2, ARIH2, SYT1, F7, SH3D19,
MTRNR2L8, RALBP1, AKT2, MANSC1, IRF2BPL, MAX, STAT1, TRAPPC12, KLF9, ISG20, TCF4, C10orf90, RBM41, NFE2L2, TOGARAM2, MOK, APOL2, TANK, KCTD3, FIS1, HABP2, HNF4A, MAPRE2, SPATA2, DNAH5,
JUNB, ASNSD1, ASDURF, IKBIP, APAF1, ZNF362, ZBTB42, PLPP2, SOWAHB, DHRS4L1, DDX19B, STRIP1, FGA, KANSL3, EIF4EBP2, SLC39A10, MB, ZC3H6, NIBAN1, WEE1, LEF1, ZBTB25, DCAF8, CIC, USP49,
TRPC6, FOXP1, PLAC8, CDKL3, UBE2B, KDM3A, ABT1, ZBTB1, ING3, ARHGAP24, MTRNR2L2, PTK2B, CCDC146, GLO1, PDGFRA, SLITRK6, STX18, ATF2, SMAD3, CLIC1, TRIM44, CXXC5, PCBP1, NEMP1, MYPN,
APOA1, ZSCAN18, SLC39A7, RXRB, APOB, ZFX, LMO7, RPS27L, RHBDD1, MFGE8, SF3B5, TSG101, CADM2, PPOX, VTN, PIK3C2B, CLIC5, PIK3C2A, PDCD4, FYB2, BAZ2A, PKIB, ZNF487, ZGRF1, LARP7,
DORIP1, NODAL, PLAGL1, C17orf58, SYNJ2, CCNE1, LARP4, TFDP2, PRDX3, BKGD, DENND5B, CNOT6L, AGR2, YPEL3, HNF4G, TTC34, SHC2, FREM1, CFAP43, BPNT1, CTDP1, NDUFA6, TBXAS1, KLF6, TIA1,
ZNF148, HTATSF1, RSBN1L, TMEM140, TMEM98, HNF1A, ZC3H14, LAMTOR1, ST3GAL6, SLC29A3, TTC33, CSF2, SYBU, TNIP1, TTC21B, IRS1, TRADD, FBXL8, CFAP54, APP, RAB7A, CPSF4L, MITF, DLC1, ZNF383,
STAG2, WASF2, RCAN1, EEF2K, MTRFR, H1-10, TYW1, SOS1, GIPR, SMARCD3, METTL24, TRIM23, TRAPPC13, SHLD3, NFILZ, S100A13, KRAS, PPP4R3B, CTDSP2, CHTOP, SFXN3, PDZD7, CNNM3, STARD10, PMAIP1,
WDR20, HSP90AA1, P2RY6, ING4, TP63, HPN, ECH1, SLC39A1, FUZ, AXL, CREB3L4, MTNR1A, BACH2, AKT3, LOC388282, ANKRD28, MAP2K6, ZBTB38, PIK3AP1, NFATC3, TFF1, DAGLB, SHF, ATG2A, PDK4,
YIPF3, POLR1C, RHOBTB3, KDM6A, ARRDC3, FRMPD2, GANAB, TERF2IP, ZNF688, ARHGEF10L, CRBN, F13A1, KARS1, COL21A1, OTOP3, LRRC2, UBE2E1, VAMP5, SACK1E, RORA, CNST, RGPD5, RGPD6, PDE1B, CYP2R1,
ZER1, ASB8, CELF1, RPL23A, UBE3C, CRNKL1, CFAP61, HMGB1, TSN, TFB2M, SEMA3E, ZNF17, PIF1, HIPK1, RASGEF1A, GRK7, SDCBP2, SARM1, DBT, RAD23B, POLK, CERT1, ABTB1, MRPL36, ARHGAP11A-SCG5,
ARHGAP11A, CEP68, FBXL17, FAM107B, RPS6KA5, DGAT1, FOXA2, NPAS1, MAP3K7CL, OVOL2, RFX3, DGLUCY, SGMS2, MYOF, MACROD2, TSPAN8, ANKRD65, WDR74, VIT, DDX49, COPE, PEX5, TIGD2, CHST15, NFYC,
ANKDD1B, IFT74, CDC23, HES1, ZC3H12C, UGT2B10, TELO2, ANXA10, RMI2, TIPARP, TOMM34, INPP4B, DNAJB12, ZNF233, TMPRSS13, RUFY1, TSEN34, MBOAT7, FAM186A, GALNT3, RNF125, REPS1, FOXP2, C4BPA, PRICKLE1,
WDR46, PFDN6, ZNF326, SPRED2, OGA, KIAA1217, TNRC18, ABHD3, CFAP91, ZNF585B, SLC30A4, PIGP, SERPINF2, SPAG1, N4BP2, POLR3E, ATAD2, ZNF395, SLC7A6, ZNF649, SLC26A2, GPBAR1, ELK3, ZNF763, CD68,
NRL, CRK, TMEM232, SCRN3, CIRSR, SPIN4, PLPP3, PRDM11, AKAP10, DCAF11, BRAF, TBC1D15, RFX8, WBP1L, CNOT2, CCDC91, ADGRG6, UBE2K, GLUD1, DCDC2, ZSWIM8, RNF44, CCDC125, APOA2, INSIG2,
RGMB, RCC1, ZBTB10, PDGFD, G3BP2, MRTFB, CENPC, BSDC1, TTI2, TPP2, CTDSPL2, ZFP30, DTNA, TIMM9, KIAA0586, PKM, AJUBA, SLCO1A2, PKP4, EIF2S2, NR1H3, ACP2, TAF4B, RABGAP1L, C18orf63,
CNKSR3, RASA2, DHX8, CFLAR, TMEM9, FMR1, ZNF181, TNPO1, UGT2B11, AURKB, PGCKA1, JMJD1C, MMP10, MBTPS1, ITPRID1, TRIM2, KCND3, PPM1A, APOH, VPS52, RPS18, SEMA3C, MAN2A1, DCUN1D1, C2CD2,
SORBS2, MZT2A, PLS3, RNASE4, ANG, PPFIBP2, SDR39U1, NFE2L1, UBQLN1, RRP12, CATSPERE, ZNF761, LMO4, TESK2, KCTD9, CDCA2, PHLDA1, PLA2G2C, COLEC12, QRICH1, RAD21, TOR2A, SPIDR, TLL1, TPM3,
CHRM3, ZNF281, CFB, PDE1C, AGAP3, ENPP2, FBXL4, UAP1, WDR45, SPIC, IFT46, PSMD3, STX7, ADGRL3, BLTP3A, DLG2, ARSB, TNRC6B, UGT2B7, COG3, NKIRAS1, LPAR4, NEO1, COL2A1, CFAP126,
ASF1B, UBE2D3, GJB7, AFF3, PRKDC, MCM4, FBXO16, CNBP, NGEF, JMY, SMAD9, TEX261, KLC2, SYNPO, PLOD2, MRGPRF, ACOT7, HPX, SPAG8, KRT19, GPR108, PARS2, FAM120B, MRE11, PHLPP1,
NPDC1, SEC14L1, PUS10, CNR1, CD55, SLC11A2, RAET1E, HDAC7, WDR19, PXK, ZNF687, TK1, ZFP91, TSC22D4, DHRS7B, FUNDC2, HK1, LMAN2L, PNLIPRP1, MMP13, GPRC5C, FGF1, PRAG1, DDR1, NUB1,
RSRC1, GABRR1, ZNF444, SLC35F4, PSAP, SRP54, PIGK, TMEM87A, GANC, RTN4, BOLA1, SLC43A1, IFFO2, LPXN, CYLD, RBM22, ZNF484, ORC2, ANKRD49, IL17F, PLAAT5, CIMIP2C, GOLGB1, PDCD6, GRAMD2B,
IBA57, SERPINA6, DAAM1, RNF145, CLGN, SERPIND1, ZDHHC17, RMP64, DPP4, EFR3A, LIMS1, PAIP2, VCAN, TTR, SERPINE1, PTPRD, KLHL4, LARP1, ANAPC15, C4BPB, ANKFY1, CDC50A, AIG1, KRTAP3-1, RUNX1T1,
REP15, IKZF3, ZBTB20, PICALM, CCNI, UST, UBB, RAB3IP, ANO3, NR1D2, LDLRAD4, ARHGAP28, KIAA0408, CFAP157, FERMT1, TTC14, H2AZ2, ZBTB40, KRT4, GAS2, EIF2AK3, TEKT1, PLCXD3, THOC3, YAF2,
CLDN18, PBX1, SMAD2, FABP1, ZNF608, TRAK1, NFIB, SPRY1, TTC39C, SERTAD4, RUFY3, PHF8, SLC38A2, TMEM59, PHF14, RIOK3, MCCC2, INTS6, H2AC19, H2AC18, GCNT3, SUPT16H, TKFC, DDB1, DNAJC12,
CNOT8, DDT, EHF, SRF, NFATC2, ATF7IP, DUSP1, CPVL, PSMB2, TTC6, ASXL2, SCN7A, HEXIM2, DNAJC22, FBXL3, MACIR, SOX6, ZFP64, ACOX2, RAB40B, H3-3A, GSTP1, PIK3R1, PUM2, BCL2L11,
ATOH8, GCKR, HGD, MBP, COQ8A, DAG1, MTUS1, MBD6, KHNYN, CBLN3, C8B, ERCC6, GRAMD1C, UTP14C, F11R, FNDC4, CCNDBP1, ALG10, SH2D4A, TRIB2, GPR176, CMTM6, IFT38, TOR1AIP1, DEF8
